Disease: Krabbe disease
Species: Caenorhabditis elegans
Database: Alliance of Genome Resources disease annotations
Description: An autosomal recessive metabolic disorder caused by a deficiency of GALACTOSYLCERAMIDASE leading to intralysosomal accumulation of galactolipids such as GALACTOSYLCERAMIDES and PSYCHOSINE. It is characterized by demyelination associated with large multinucleated globoid cells, predominantly involving the white matter of the central nervous system. The loss of MYELIN disrupts normal conduction of nerve impulses.
Identifier: DOID:10587
Synonyms: beta galactocerebrosidase deficiency; classic globoid cell leukodystrophy; Diffuse Globoid Body Sclerosis; Early Onset Globoid Cell Leukodystrophy; galactocerebrosidase deficiencies; Galactocerebrosidase Deficiency
Parent terms: is a sphingolipidosis; is a Hereditary Central Nervous System Demyelinating Diseases
Evidence codes: IEA electronic annotation

Associated genes (3):
- C29E4.10 (Putative galactocerebrosidase): implicated via orthology, IEA based on GALC (Hsa), Galc (Mmu), galcb (Dre)
- spp-10 (Saposin B-type domain-containing protein): implicated via orthology, IEA based on PSAP (Hsa), Psap (Mmu)
- spp-8 (Saposin B-type domain-containing protein): implicated via orthology, IEA based on PSAP (Hsa), Psap (Mmu)
